Compounds and their targets, Probes & Drugs
Organism: Homo sapiens

L-5-(bromovinyl)deoxyuridine: UL23 (biochemical pActivity 4.82)
L-5-iodo-2'-deoxyuridine: UL23 (biochemical pActivity 5.7)
IDOXURIDINE: UL23 (biochemical pActivity 5.82); TK1 (inhibitor; biochemical pActivity 7.05)
PD137586: UL26 (biochemical pActivity 5.16); GLUP (covalent; biochemical pActivity 5.15)
PHA-183792: UL30 (biochemical pActivity 6.22); UL54 (biochemical pActivity 6.16); ORF28 (biochemical pActivity 6.43)
RABACFOSADINE: UL30 (inhibitor)
TOMEGLOVIR: UL30 (inhibitor)
NETIVUDINE: UL30 (modulator)
AMITIVIR: UL30 (modulator)
ROCICLOVIR: UL30 (modulator)
VALOMACICLOVIR STEARATE: UL30 (modulator)
PD195088: UL44 (inhibitor; covalent)
PD231600: UL48 (cellular pActivity 5.07); NCOA3 (cellular pActivity 5.47)
VALRUBICIN: UL48 (cellular pActivity 5.17)
PD011757: UL48 (cellular pActivity 5.19)
PD095748: UL80 (biochemical pActivity 5.82)
C06909: UL80 (biochemical pActivity 6.35); FGFR1 (biochemical pActivity 6.34; cellular pActivity 5.72)
N-(1-PHENYL-PROPYL)-FORMAMIDE: UL80 (inhibitor)
O-Benzylsulfonyl-Serine: UL80 (inhibitor)
PD193538: UL80 (inhibitor; covalent)
PD195569: UL80 (inhibitor; covalent)
Filociclovir: UL97 (biochemical pActivity 8.52)
GW108X: ULK1 (biochemical pActivity 7.52); RAF1 (biochemical pActivity 7.4); KIF15 (cellular pActivity 6.1)
BL-918: ULK1 (biochemical pActivity 7.62)
LYN-1604: ULK1 (biochemical pActivity 7.72; cellular pActivity 7.13)
XST-14: ULK1 (biochemical pActivity 7.87)
inlexisertib: ULK1 (inhibitor; biochemical pActivity 7.3); ULK2 (biochemical pActivity 8.05)
MRT68921: ULK2 (biochemical pActivity 8.96); ULK1 (biochemical pActivity 8.54)
SBP-7455: ULK2 (inhibitor; biochemical pActivity 5.94; cellular pActivity 6.13); ULK1 (inhibitor; biochemical pActivity 7.89; cellular pActivity 7.18)
SORAPHEN A: UMAG_04629 (biochemical pActivity 7.34); ACACB (inhibitor)
NLRP3-IN-17: UMOD (biochemical pActivity 8.18); NLRP3 (cellular pActivity 8.17)
PD182579: UMPS (biochemical pActivity 6.46); PYRF (biochemical pActivity 4.54)
PYRAZOFURIN: UMPS (biochemical pActivity 7.77); PYRF (biochemical pActivity 5.21)
PD139971: UMPS (covalent; biochemical pActivity 5.96)
PD193791: UMPS (inhibitor; covalent)
PD193898: UMPS (inhibitor; covalent)
squarunkin A: UNC119 (binding agent; biochemical pActivity 8.0)
PD005489: UNG (biochemical pActivity 4.4)
BAU: UPP1 (biochemical pActivity 5.85)
PD128694: UPP1 (biochemical pActivity 6.62)
